Organism: Homo sapiens
Source: Enrichr library huMAP
Set type: proteins that physically interact with the named protein or belong to its complex
Resource: http://proteincomplexes.org/

Genes (10):
- ETFB (electron transfer flavoprotein subunit beta)
- FABP5 (fatty acid binding protein 5)
- FH (fumarate hydratase)
- HSD17B14 (hydroxysteroid 17-beta dehydrogenase 14)
- OXCT1 (3-oxoacid CoA-transferase 1)
- PEPD (peptidase D)
- QDPR (quinoid dihydropteridine reductase)
- TAGLN3 (transgelin 3)
- TALDO1 (transaldolase 1)
- UBE2V1 (ubiquitin conjugating enzyme E2 V1)

Set: ADSL
